Gene set: mitotic spindle assembly (GO:0090307)
Species: Danio rerio
Database: FishEnrichr library GO Biological Process GeneRIF
Set type: genes linked to the term through PubMed papers that mention both

Genes (14):
192346, aurka, bbs4, bmb, cep131, cep290, cep72, cep83, cetn4, cfap53, cpap, ehd1b, ehd3, tp53
